embryonic axis specification (GO:0000578)
Homo sapiens, miEAA, GO Annotations indirect mature

microRNAs (84):
- hsa-miR-651-5p
- hsa-miR-515-5p
- hsa-miR-505-3p
- hsa-miR-26b-5p
- hsa-miR-216b-5p
- hsa-miR-7-1-3p
- hsa-miR-122-5p
- hsa-miR-3178
- hsa-let-7a-5p
- hsa-miR-520g-3p
- hsa-miR-3065-5p
- hsa-miR-300
- hsa-miR-520h
- hsa-miR-23a-3p
- hsa-miR-215-5p
- hsa-miR-5011-5p
- hsa-miR-603
- hsa-miR-6864-3p
- hsa-miR-4779
- hsa-miR-3672
- hsa-miR-24-3p
- hsa-miR-527
- hsa-miR-4693-3p
- hsa-miR-374a-5p
- hsa-miR-518a-5p
- hsa-miR-6867-5p
- hsa-miR-381-3p
- hsa-miR-383-3p
- hsa-miR-98-3p
- hsa-let-7a-3p
- hsa-miR-329-3p
- hsa-miR-7-2-3p
- hsa-miR-4666a-3p
- hsa-miR-4670-3p
- hsa-miR-8485
- hsa-miR-526b-5p
- hsa-miR-7159-5p
- hsa-miR-34a-5p
- hsa-miR-5093
- hsa-miR-192-5p
- hsa-miR-3941
- hsa-miR-101-3p
- hsa-miR-144-3p
- hsa-miR-149-5p
- hsa-miR-3611
- hsa-miR-152-3p
- hsa-miR-22-3p
- hsa-miR-5692c
- hsa-miR-29c-3p
- hsa-let-7b-3p
- hsa-miR-656-3p
- hsa-miR-595
- hsa-let-7e-5p
- hsa-miR-17-5p
- hsa-miR-572
- hsa-miR-200b-3p
- hsa-miR-148b-3p
- hsa-miR-1277-5p
- hsa-miR-149-3p
- hsa-miR-4284
- hsa-miR-195-5p
- hsa-miR-574-5p
- hsa-miR-369-3p
- hsa-miR-6818-5p
- hsa-miR-410-3p
- hsa-miR-5692b
- hsa-miR-873-3p
- hsa-miR-374b-5p
- hsa-miR-362-3p
- hsa-miR-497-5p
- hsa-miR-548aw
- hsa-miR-5693
- hsa-miR-4486
- hsa-miR-148a-3p
- hsa-miR-3924
- hsa-miR-4266
- hsa-miR-139-5p
- hsa-let-7f-1-3p
- hsa-miR-20a-5p
- hsa-miR-7977
- hsa-miR-4695-5p
- hsa-miR-8055
- hsa-miR-190a-3p
- hsa-miR-664a-3p
